# sptb

Organism: Homo sapiens
Source: Harmonizome dataset GeneRIF Biological Term Annotations
Set type: biological term
Association: gene-biological term associations from literature-supported statements describing functions of genes
Measurement: association by literature curation

spectrin, beta, erythrocytic. This locus encodes a member of the spectrin gene family. Spectrin proteins, along with ankyrin, play a role in cell membrane organization and stability. The protein encoded by this locus functions in stability of erythrocyte membranes, and mutations in this gene have been associated with spherocytosis type 2, hereditary elliptocytosis, and neonatal hemolytic anemia. Alternatively spliced transcript variants have been described. [provided by RefSeq, Nov 2009] (NCBI Entrez Gene Database, 6710)

Genes (4):
PTGER3, SELENOS, SPTAN1, SPTB
